# LXR 22292898 ChIP-Seq THP-1 Human

Organism: Homo sapiens
Source: Enrichr library ChEA 2022
Set type: target genes near binding peaks of a transcription factor in ChIP experiments
Resource: https://maayanlab.cloud/chea3/

Genes (1614):
ABCA1, ABCB6, ABCC10, ABCC3, ABCD1, ABCF3, ABCG4, ABHD6, ABTB1, ACAN, ACD, ACE, ACOX3, ACP6, ACRBP, ACSF3, ACTA1, ACTB, ACTG1, ACTL7B, ACY1, ADAM11, ADAM15, ADAM18, ADAM30,
ADAMTS14, ADAMTS15, ADAMTS8, ADAMTSL2, ADAMTSL5, ADCY7, ADCY9, ADM, ADORA1, ADORA3, ADPRHL1, ADRA2B, ADRB3, AFG2B, AGAP3, AGBL5, AGPAT3, AGT, AGTRAP, AHCYL1, AHDC1, AKAP8L, ALAS1, ALDH16A1, ALDH1B1,
ALDH2, ALDH3B1, ALDH8A1, ALDOA, ALK, ALLC, ALOX5, ALOX5AP, ALX4, AMIGO3, AMN, AMPD2, AMZ1, ANAPC2, ANGPTL6, ANKHD1, ANKRD13D, ANKRD27, ANKRD33, ANKRD52, ANKRD9, ANO7, ANPEP, ANXA6, AP1B1,
AP1S1, AP3D1, AP3M2, APEH, APLP2, APOA1, APOC1, APOL4, APRT, AQP1, AQP7, ARAP3, ARC, ARF1, ARFGAP2, ARHGAP23, ARHGAP39, ARHGAP40, ARHGAP9, ARHGEF16, ARHGEF2, ARHGEF3, ARID5A, ARL4C, ARMC2,
ARTN, ASB1, ASB2, ASB6, ASCC3, ASCL1, ASCL4, ASPG, ASPNAT, ASS1, ASXL2, ATF3, ATP10A, ATP11A, ATP13A1, ATP1A1, ATP1A3, ATP2B2, ATP2C2, ATP4A, ATP6V1B1, ATP6V1F, ATP8B2, AVPR1B, AXIN2,
B3GALT4, B3GAT2, B3GNT5, B4GALT2, B4GALT7, BAHCC1, BAHD1, BAIAP2, BANP, BARX1, BBC3, BCAN, BCAS3, BCAT2, BCL2L11, BCL3, BCL6, BCL9L, BGLAP, BHLHE40, BHMT2, BIRC5, BMP8A, BMP8B, BOP1,
BRD10, BRD2, BRD3, BRD4, BRF2, BRI3, BSND, BTBD19, C1QA, C1QTNF9, CA14, CABLES1, CACNA1G, CALML4, CAMK1, CAMK2A, CAMK2B, CAMK2D, CAMK2N2, CAND2, CAPG, CAPN1, CAPN10, CAPN2, CAPN3,
CAPN5, CAPNS1, CARD10, CARD9, CARM1, CASQ1, CASR, CASZ1, CBFA2T3, CBLL1, CBLN3, CBX8, CC2D1B, CCDC134, CCDC154, CCDC25, CCDC28B, CCDC33, CCDC57, CCDC83, CCDC85B, CCL2, CCND3, CCNE2, CCNF,
CCNH, CCNI2, CCR1, CCR10, CCR5, CCR6, CCR7, CD22, CD226, CD300C, CD300LG, CD47, CD48, CD72, CD74, CD79A, CD81, CD82, CDC20, CDC34, CDC42BPG, CDCP2, CDK12, CDK18, CDK3,
CDK5R1, CDKL2, CDKN1C, CDR2, CDT1, CDX2, CELF5, CELSR1, CELSR2, CELSR3, CENPM, CES3, CETP, CFL1, CHAD, CHADL, CHD1L, CHD5, CHI3L1, CHID1, CHMP2B, CHMP6, CHPF, CHRD, CHRM4,
CHRNA1, CHRNA3, CHRNB2, CHST14, CIC, CILP2, CIMAP1D, CIRBP, CLCN1, CLDN23, CLDN4, CLEC11A, CLEC3B, CLEC4G, CLIC3, CLIP2, CLPS, CLSTN1, CLU, CMBL, CMIP, CMTM8, CNIH2, CNIH3, CNOT12,
CNOT3, CNPY3, CNTFR, COASY, COG1, COG2, COL11A2, COL16A1, COL19A1, COL23A1, COL27A1, COL5A1, COL9A3, CORO7, COXFA4L2, CPAMD8, CPN2, CPNE6, CPNE9, CPZ, CRABP1, CRABP2, CRB2, CRIP1, CROCC,
CRTAP, CRYBA2, CSF1, CSF3, CSF3R, CSK, CSMD1, CSNK1D, CSNK1G2, CSRNP1, CST6, CST7, CTDSP1, CTDSP2, CTSB, CTSD, CTTNBP2NL, CUL7, CUX2, CWH43, CXCL14, CXCR1, CXCR5, CXXC5, CYB561,
CYB561D1, CYP11A1, CYP1B1, CYP26B1, CYP46A1, CYP4X1, DAAM2, DACT2, DALRD3, DAND5, DAO, DAP, DAZAP1, DBNL, DBX2, DCAF15, DCHS1, DCST1, DCST2, DCTN1, DCTN3, DDX51, DEFA4, DEFA6, DENND3,
DENND4B, DERL3, DGKZ, DIRAS1, DISP2, DLGAP3, DLGAP5, DLL4, DLX3, DMKN, DMWD, DNAI1, DNAJA3, DNAJB13, DNAJB5, DNAJB8, DNAL4, DNALI1, DNLZ, DNM1, DNMT3A, DOCK2, DOK3, DONSON, DPM2,
DPP7, DRAM1, DRD4, DUOX2, DUSP12, DUSP18, DUSP4, DUSP7, DYNC1H1, DYNLL2, DYNLRB1, DYRK1B, DZIP1L, E2F2, EBF1, ECH1, ECM1, ECSCR, EDC4, EDEM1, EDF1, EFHD2, EFNA3, EFNA4, EFNB2,
EGLN3, EGR1, EGR3, EHBP1L1, EHD1, EIF1AD, EIF2B5, EIF4G2, ELFN1, ELOVL1, ELOVL5, EME1, EMID1, EMILIN3, EML2, EMX1, EMX2, EN2, ENG, ENGASE, ENO1, EPAS1, EPB41L4A, EPHA4, EPHB3,
EPHX3, EPHX4, EPN1, EPPK1, ERICH1, ERRFI1, ESAM, ESYT1, ETFA, ETNK2, ETV2, ETV3L, ETV4, EXO1, EXOSC10, EXOSC4, EXTL1, F2R, FAAH, FABP2, FADD, FADS1, FADS3, FAM107A, FAM131C,
FAM167A, FAM167B, FAM178B, FAM20C, FAM47E, FAM78A, FASN, FBLN1, FBN2, FBXO28, FBXW5, FECH, FES, FEV, FGF10, FGF17, FGFRL1, FGR, FH, FIBCD1, FICD, FKBPL, FLI1, FLNC, FMNL1,
FMO1, FOLR1, FOSB, FOXB1, FOXD3, FOXH1, FOXK2, FOXL2, FOXN4, FRG2C, FRMD1, FRMD3, FRMD8, FSCN1, FSD1L, FXYD1, FXYD2, FXYD3, FXYD6, FZD7, FZD9, GABPB2, GABRB1, GABRR2, GAL3ST1,
GALNT9, GALT, GAN, GATA2, GATAD2B, GBX1, GCDH, GCGR, GCKR, GDF6, GDNF, GFI1, GGTA1, GHRH, GIGYF1, GIMAP5, GIMAP8, GINS2, GIT1, GJB2, GJC2, GLB1L3, GLDN, GLI2, GLI4,
GLIS1, GLT6D1, GLTP, GNA11, GNAI2, GNAZ, GNB1, GNG4, GNL2, GNLY, GNMT, GOLPH3, GORASP1, GP5, GP6, GPAA1, GPATCH1, GPC1, GPC6, GPI, GPN2, GPR137B, GPR146, GPR17, GPR20,
GPR37L1, GPR4, GPR68, GPR88, GPRC5C, GPRIN1, GPRIN2, GPT2, GPX3, GPX4, GRAMD1B, GREM1, GRIK5, GRIN1, GRIN2C, GRIN2D, GRINA, GRM2, GRM3, GRN, GSTP1, GSX2, GTF2E2, GTF2H3, GTF3C2,
GUCA2A, GUCA2B, H6PD, HAPLN4, HAUS5, HBM, HCFC2, HCRTR1, HDAC2, HDDC3, HECTD3, HEG1, HERPUD1, HES2, HES3, HES6, HGFAC, HHAT, HIPK3, HIRIP3, HLA-DOB, HLA-DQB2, HMGA2, HNRNPA0, HNRNPA3,
HNRNPAB, HNRNPH1, HNRNPK, HNRNPL, HNRNPU, HOXB5, HOXD11, HOXD3, HRAS, HS3ST2, HSD11B1L, HSD17B1, HSD3B7, HSF1, HSH2D, HSPA5, HSPB7, HSPB9, HTRA3, HYAL2, HYAL3, HYI, HYOU1, ICAM5, IDH1,
IER2, IER5L, IFI30, IGFBPL1, IGSF22, IGSF8, IGSF9, IGSF9B, IKBKE, IL11RA, IL16, IL17RE, IL17REL, IL1RN, IL21R, IL22RA1, IL4I1, IL6R, IMPA2, IMPDH1, INA, INCENP, INS, INSIG1, INSRR,
IP6K3, IPO13, IQCE, IRF2BP1, IRF2BP2, IRGQ, IRX5, ISG15, ISG20, ISLR, ISOC2, ITGA3, ITGAD, ITGAL, ITGB7, ITIH3, ITIH4, ITLN2, ITPRIP, JAG2, JPH1, JRK, JUND, KBTBD12, KBTBD13,
KCNA2, KCNA3, KCNAB2, KCNB1, KCNC4, KCNF1, KCNG2, KCNG3, KCNG4, KCNH2, KCNJ11, KCNK3, KCNMB1, KCNQ1, KCNS2, KCNS3, KCNT1, KCTD10, KCTD17, KCTD8, KIAA0513, KIAA1614, KIF17, KIF24, KIF3C,
KIFC3, KIRREL3, KLC3, KLF13, KLF4, KLHL18, KLHL21, KLHL22, KLHL32, KLHL35, KLHL36, KNCN, KPNA2, KPNA6, KREMEN2, KRT7, KRT79, KRTAP10-12, KRTAP10-4, KRTAP4-2, KRTAP5-6, KSR1, L3MBTL2, LAPTM5, LARP1,
LATS2, LCN12, LDHA, LDLRAD1, LDLRAD2, LEMD2, LENEP, LEUTX, LFNG, LGALS3BP, LHFPL5, LHX3, LIF, LIMD1, LIMK1, LIMS2, LINGO3, LMAN1L, LMF1, LONP1, LONRF1, LOX, LPAR2, LPO, LRFN4,
LRP8, LRPPRC, LRRC14, LRRC26, LRRC3, LRRC4, LRRC41, LRRC8A, LSM10, LSM14B, LSM2, LSM4, LSS, LTB4R, LTK, LY6E, LY6H, LYN, LYPD3, MAD1L1, MAFA, MAFF, MAMDC4, MAMSTR, MAN2B2,
MAP1S, MAP2K7, MAP3K11, MAP3K14, MAP3K5, MAP7D1, MAPK15, MAPRE2, MARCKSL1, MAST3, MAX, MB, MBD1, MBOAT7, MC1R, MC3R, MCCC1, MCM2, MCM4, MDFI, MDH2, MED22, MEF2D, METRNL, MFHAS1,
MFNG, MFRP, MFSD2A, MFSD6, MGAT3, MGAT4B, MIB2, MICAL1, MKNK2, MLLT1, MMP14, MMP2, MMP9, MOB2, MOGS, MPG, MPO, MPV17L2, MRPL23, MRPL28, MRPS11, MRPS2, MSGN1, MSL2, MT2A,
MT3, MTA1, MTHFS, MTMR4, MTOR, MUC1, MUC12, MUC16, MUC17, MUC4, MUC6, MXD3, MYBPC2, MYBPC3, MYBPH, MYH9, MYO1F, MYO7A, MYOG, NAA15, NAB2, NADK, NAGA, NAGLU, NAGS,
NAT10, NBEAL2, NCAPD3, NCBP1, NCDN, NCF4, NCKIPSD, NCOR2, NCR2, NDOR1, NDST1, NDUFC2, NDUFS7, NEK6, NES, NEU4, NEUROD1, NFASC, NFATC1, NFE2, NFIX, NFKBIE, NHERF1, NHP2, NHSL3,
NID1, NINJ1, NKD2, NKPD1, NKX2-2, NKX6-3, NME2, NOL12, NOL3, NOS2, NOTCH1, NOTUM, NPAS4, NPBWR1, NPDC1, NPEPL1, NPHS1, NPR1, NPR3, NPTX1, NR1D1, NR1H3, NR2E1, NR2F6, NR5A1,
NR5A2, NRARP, NRBP2, NRXN2, NSD1, NSUN4, NT5DC2, NTN5, NTRK2, NTSR1, NUAK2, NUDCD1, NUDT14, NUDT18, NUDT8, NUMBL, NUP214, NXNL2, NXPH3, NXPH4, NXT1, NYNRIN, OAF, OAS3, OAZ3,
OBSCN, OBSL1, OGFR, OLFM3, OLFML2B, OLFML3, OLIG3, OMP, ONECUT2, OPA3, OPCML, OPLAH, OPTC, OR13J1, OR5A1, OR8A1, ORAI2, OSBPL11, OSBPL2, OSBPL5, OSGIN1, OSR2, OTUB2, OVOL1, OXR1,
OXSR1, P2RX3, P2RY11, P2RY6, P4HB, PABPC4, PACS2, PADI4, PAEP, PAQR4, PAQR6, PARL, PARM1, PARP1, PARP10, PATE1, PAX1, PAX5, PAX8, PAX9, PBX4, PCDH1, PCDH7, PCDH8, PCDHAC2,
PCGF2, PCGF3, PCIF1, PCSK6, PDAP1, PDCD1, PDE2A, PDE3B, PDE4DIP, PDE6G, PDE8A, PDGFRA, PDGFRB, PDLIM2, PDLIM7, PDXK, PEAR1, PELI3, PER2, PEX10, PEX11A, PEX16, PFDN6, PFKFB4, PGAM2,
PGF, PGLS, PHF19, PHF20, PHKG2, PHOX2B, PHPT1, PI3, PICK1, PIM3, PIP5K1C, PITPNA, PITPNM2, PITX3, PKLR, PKMYT1, PKNOX1, PKP1, PLA2G2F, PLA2G4F, PLAGL1, PLAUR, PLCB3, PLCD3, PLCG2,
PLCH2, PLD4, PLEC, PLEKHF1, PLEKHG5, PLIN4, PLTP, PLXNA1, PLXNB2, PLXND1, PMEPA1, PMF1, PNKP, PNMT, PNPLA1, PNPLA5, PODN, PODXL, POFUT3, POFUT4, POLD2, POLDIP3, POLR1A, POLR2I, POLR2L,
POP4, POP5, PPAN-P2RY11, PPARGC1B, PPCDC, PPFIA4, PPIF, PPP1CA, PPP1R14B, PPP1R15B, PPP2R2C, PPP2R5B, PPP2R5D, PPT2, PRCP, PRDM15, PRDM8, PRG3, PRKAR1A, PRKCE, PRKCSH, PRKRIP1, PRLH, PRMT6, PROC,
PROKR2, PROM2, PROX1, PROX2, PRPF8, PRPH2, PRR18, PRR7, PRRT2, PRRT3, PRSS50, PRSS8, PSAPL1, PSCA, PSMD3, PSME1, PSTPIP1, PTBP1, PTCH2, PTDSS2, PTGDS, PTGER1, PTGER2, PTGES, PTMA,
PTP4A3, PTPN11, PTPN23, PTPN7, PTPRU, PTX4, PVR, PXN, PYCR1, PYDC1, QRFP, QSOX1, QSOX2, QTGAL, R3HCC1, RAB11B, RAB13, RAB1B, RAB27A, RAB3IL1, RAB40B, RAD23A, RAET1E, RALB, RAP2A,
RARA, RASAL1, RASGEF1C, RBBP5, RBM12, RBM15B, RBM4B, RCAN1, REG4, REN, REV1, RFNG, RFX8, RGL2, RGS20, RGS8, RHBDF1, RHBDL1, RHO, RHOB, RHOBTB2, RHOC, RHOV, RIC8A, RIN1,
RIN3, RIPK4, RNASEH2A, RNASEH2C, RNASET2, RNF144A, RNF166, RNF187, RNF208, RNF215, RNF220, RNF26, RNF38, RNF40, RNF44, RNPEPL1, RNPS1, ROBO3, ROGDI, RORC, RP1L1, RPL22, RPL27A, RPL28, RPL29,
RPL3, RPL36, RPL8, RPLP2, RPP25, RPRML, RPS19BP1, RPS21, RPS6KA1, RSPH6A, RTN4R, RTP2, RUFY1, S100A16, S100A3, S100A6, S100P, S1PR3, SAC3D1, SACK1A, SACK1H, SAMD1, SAMD11, SAP25, SBK2,
SCAMP1, SCARA3, SCARB1, SCRIB, SCRT1, SDC3, SDF2L1, SDF4, SEMA3B, SEMA3G, SEMA4A, SEMA4B, SEMA4C, SEMA6C, SERINC2, SERPINA1, SERPIND1, SETDB2, SFRP1, SFTPC, SGCA, SGK2, SH2B2, SH2B3, SH2D5,
SH3BGRL3, SH3BP1, SH3BP2, SH3BP5L, SH3TC1, SHANK1, SHANK3, SHC1, SHISA7, SHKBP1, SHMT2, SIDT2, SIGLEC15, SIGMAR1, SIM1, SIPA1, SIVA1, SIX3, SKAP2, SLA, SLAMF7, SLAMF9, SLBP, SLC10A4, SLC12A4,
SLC16A14, SLC16A2, SLC17A9, SLC19A1, SLC1A5, SLC25A1, SLC25A15, SLC25A22, SLC25A25, SLC25A27, SLC25A34, SLC25A44, SLC26A11, SLC27A3, SLC27A5, SLC29A1, SLC29A2, SLC2A8, SLC2A9, SLC30A10, SLC31A2, SLC33A2, SLC34A1, SLC34A3, SLC35A3,
SLC35B2, SLC35C1, SLC35D3, SLC35F3, SLC35H1, SLC37A4, SLC38A10, SLC38A3, SLC38A4, SLC39A13, SLC44A3, SLC44A4, SLC45A3, SLC45A4, SLC48A1, SLC4A3, SLC4A9, SLC5A2, SLC5A9, SLC61A1, SLC6A18, SLC6A6, SLC6A9, SLC75A1, SLC9A3,
SLC9A5, SLCO2B1, SLURP1, SMAD6, SMARCA5, SMARCB1, SMPDL3A, SMUG1, SNAI2, SNAI3, SNAP23, SNAPC4, SNN, SNX31, SNX33, SOAT2, SOBP, SOHLH1, SORBS3, SORT1, SOX10, SOX13, SOX7, SP2, SP9,
SPAG4, SPATC1, SPDEF, SPEG, SPI1, SPIB, SPINK4, SPN, SPON2, SPSB1, SPSB2, SPSB4, SQSTM1, SRA1, SRC, SRCIN1, SREBF2, SRF, SRRD, SRRM2, SSBP4, SSNA1, SSRP1, SSTR3, ST3GAL1,
ST6GALNAC4, ST6GALNAC6, STAB1, STAB2, STAC2, STAR, STAT1, STAT3, STAU2, STC2, STK17B, STOML1, STUB1, STX11, STX18, SUB1, SUMO3, SUSD2, SYN2, SYNGR2, SYNJ2, SYNPO, SYT17, SYT7, SYT8,
TADA2B, TAF8, TAGLN2, TAL1, TBC1D13, TBC1D16, TBC1D8, TBC1D9B, TBL2, TBR1, TBX1, TBX18, TCF25, TCF7, TCHH, TCIRG1, TEAD3, TEF, TERT, TES, TF, TGFBI, TGFBR1, TGIF2, TGM5,
THAP1, THBD, THBS2, THBS3, THEM5, THRA, THSD4, THY1, TIE1, TIFAB, TIGD5, TIMP2, TINAGL1, TINF2, TIRAP, TJAP1, TLN2, TM6SF2, TMC6, TMC8, TMCO6, TMED1, TMED3, TMED4, TMEM121,
TMEM125, TMEM132A, TMEM138, TMEM141, TMEM145, TMEM163, TMEM179B, TMEM183A, TMEM204, TMEM25, TMEM9, TMEM92, TMPRSS4, TMPRSS6, TNFAIP2, TNFRSF10A, TNFRSF11A, TNFRSF18, TNFRSF1B, TNFRSF6B, TNFRSF8, TNFSF10, TNFSF14, TNK2, TNNI1,
TOMM6, TOP1MT, TOR2A, TOR3A, TOX2, TP53INP2, TP73, TPCN1, TPM2, TPM4, TPPP3, TPRA1, TPRG1L, TPRN, TRAF4, TRAF7, TRAPPC5, TREM2, TREX1, TRIB1, TRIB3, TRIM11, TRIM14, TRIM25, TRIM29,
TRIM42, TRIM45, TRIM47, TRIM62, TRIM67, TRIM7, TRMT112, TRPM5, TRPT1, TRUB2, TSC2, TSEN2, TSEN34, TSKU, TSNARE1, TSPAN32, TSPAN33, TSSC4, TSSK2, TTBK1, TTC16, TTC22, TTC38, TTC39A, TTL,
TTLL3, TTLL4, TTYH2, TTYH3, TUBB3, TULP1, TULP2, TWF2, TWIST1, TXK, TXN, TXNL4B, TYW2, UAP1L1, UBAC1, UBASH3A, UBE2J2, UBE2O, UBE2V1, UBL4B, UBTF, UCN2, UHRF2, ULK4, UNC5C,
UNC5CL, UNC93B1, UPB1, USF1, USH1G, USP2, USP35, VASH1, VAV2, VAX2, VDAC1, VEGFA, VEGFB, VIL1, VILL, VPS28, VPS41, VPS4A, VSIG10L, VSIG2, VSIG8, VSTM2L, VSX1, VWCE, WASF2,
WDR1, WDR46, WDR5, WDR54, WDR5B, WDR6, WDR62, WFDC2, WFDC5, WHR1, WIZ, WNK4, WNT10A, WNT11, WNT3A, WNT6, WNT7B, WNT8A, WNT9A, WTIP, XAB2, XPO1, XRCC3, XYLT2, YIPF1,
YKT6, YPEL4, ZBTB7A, ZBTB7B, ZC3H12A, ZC3H18, ZCCHC24, ZFAT, ZFP36, ZFP41, ZFPL1, ZFPM1, ZIC1, ZNF14, ZNF264, ZNF34, ZNF502, ZNF507, ZNF512B, ZNF517, ZNF524, ZNF532, ZNF574, ZNF646, ZNF648,
ZNF653, ZNF670, ZNF683, ZNF692, ZNF7, ZNF71, ZNF771, ZNF853, ZP3, ZSCAN22, ZSWIM1, ZYG11A, ZYX, ZZZ3

Study: PMID:22292898
